Organism: Homo sapiens
Source: Harmonizome dataset HPO Gene-Disease Associations
Set type: phenotype
Association: gene-phenotype associations by mapping disease genes to disease phenotypes
Measurement: association by data aggregation

Genes (788):
AARS2, AASS, ABCB7, ABCD1, ABCD4, ABHD12, ACAN, ACAT2, ACO2, ACOX1, ACTA1, ACTB, ACY1, ADA2, ADAMTS13, ADAR, ADCY5, ADGRG1, ADNP, ADRA2B, ADSL, AFF2, AFG3L2, AGA, AHI1,
AIFM1, AIP, ALAD, ALDH18A1, ALDH5A1, ALDH7A1, ALPL, ALS2, AMACR, AMPD2, AMT, ANK3, ANO10, ANO3, ANOS1, AP1S2, AP4B1, AP4S1, APP, APTX, AR, ARG1, ARL13B, ARL6, ARSA,
ARVCF, ARX, ASAH1, ASPM, ATCAY, ATM, ATN1, ATP13A2, ATP1A2, ATP1A3, ATP2B3, ATP6AP2, ATP7A, ATP7B, ATP8A2, ATR, ATRX, ATXN1, ATXN10, ATXN2, ATXN3, ATXN7, ATXN8, ATXN8OS, AUH,
B3GALNT2, B4GALNT1, B9D1, BAZ1B, BBS1, BBS10, BBS12, BBS2, BBS4, BBS5, BBS7, BBS9, BCAP31, BCR, BCS1L, BEAN1, BICD2, BIN1, BRAT1, BSCL2, C19orf12, C4A, C9orf72, CA8, CACNA1A,
CACNA1D, CAMTA1, CANT1, CAPN3, CASK, CASR, CAV1, CC2D1A, CC2D2A, CCBE1, CCN6, CCT5, CDKL5, CEP126, CEP152, CEP290, CEP41, CFL2, CHD7, CHKB, CHMP1A, CHMP2B, CHRNA1, CHRNA7, CHRND,
CHRNG, CHST3, CLCN2, CLCN7, CLIP2, CLN3, CLN5, CLN6, CLN8, CNTN1, CNTN2, CNTNAP2, COASY, COL10A1, COL2A1, COL4A1, COL6A1, COL6A2, COL6A3, COL9A1, COL9A2, COL9A3, COLEC11, COMP, COMT,
COQ2, COQ8A, CORO1A, COX10, COX15, CP, CPLANE1, CREBBP, CRKL, CSF1R, CSPP1, CSTB, CTC1, CTDP1, CTNS, CTSF, CUL4B, CYP27A1, CYP27B1, CYP2R1, CYP2U1, DARS2, DCAF17, DCAF8, DCC,
DCTN1, DDC, DDHD1, DEAF1, DHCR7, DKK1, DLAT, DLD, DMD, DNA2, DNAJB2, DNAJB6, DNAJC5, DNAJC6, DNASE1L3, DNMT1, DOK7, DPAGT1, DPM1, DPM2, DPM3, DPYD, DPYS, DRD2, DRD5,
DUSP6, DYM, DYNC1H1, DYSF, EARS2, EEF2, EGR2, EIF2AK3, EIF2B1, EIF2B2, EIF2B3, EIF2B4, EIF2B5, EIF4G1, ELN, ELOVL4, ELOVL5, ELP1, EMD, EPG5, EPM2A, ERBB3, ERBB4, ERCC2, ERCC4,
ERCC6, ERCC8, ERLIN2, FA2H, FARS2, FBXL4, FBXO38, FBXO7, FEZF1, FGD1, FGD4, FGF14, FGF17, FGF8, FGFR1, FHL1, FIG4, FKBP10, FKRP, FKTN, FLII, FLNA, FLNC, FLRT3, FLVCR1,
FMR1, FOXG1, FOXP1, FOXRED1, FTL, FUS, FXN, GABRD, GALT, GAMT, GAN, GATA4, GBA1, GBA2, GBE1, GCDH, GCH1, GCSH, GDAP1, GDF6, GFM1, GFPT1, GIGYF2, GJA1, GJB1,
GJC2, GLA, GLB1, GLDC, GLRA1, GLRB, GLYCTK, GMPPA, GMPPB, GNA11, GNAL, GNAO1, GNAQ, GNB4, GNE, GNS, GOSR2, GP1BB, GPHN, GRIA3, GRIN2A, GRM1, GSS, GTF2I, GTF2IRD1,
HCFC1, HDAC4, HDAC8, HERC2, HESX1, HEXB, HFE, HGSNAT, HINT1, HIRA, HK1, HLA-B, HMGA2, HPGD, HPRT1, HS6ST1, HSD17B10, HSD17B4, HSPB1, HSPB3, HSPD1, HSPG2, HTRA1, HTRA2, HTT,
HYCC1, IDH1, IDH2, IDUA, IFIH1, IFT27, IGF1, IKBKG, IL10, IL12RB2, IL17RD, IL1RAPL1, IL23R, INPP5E, ITM2B, ITPR1, JPH3, KBTBD13, KCNA1, KCNAB2, KCNC3, KCND3, KCNJ10, KCNMA1, KCNQ2,
KCNQ3, KCNT1, KDM5C, KIF1A, KIF1B, KIF1C, KIF5A, KIF7, KISS1R, KMT2A, KNL1, L1CAM, LAMB2, LAMP2, LARGE1, LEMD3, LETM1, LHCGR, LIG4, LIMK1, LMNA, LMNB1, LRAT, LRP5, LRPPRC,
LRRK2, LRSAM1, LYST, LZTFL1, MAFB, MAMLD1, MAN2B1, MANBA, MAPK1, MAPT, MARS2, MAT1A, MATN3, MCCC1, MCCC2, MCOLN1, MECP2, MED12, MED17, MEF2C, MEFV, MFN2, MGAT2, MID2, MKKS,
MKS1, MLH1, MMAA, MMACHC, MMADHC, MMP13, MMP2, MMUT, MOCS1, MOCS2, MPV17, MPZ, MRE11, MRPS16, MSH2, MSH6, MT-CO1, MT-CO2, MT-CO3, MT-ND1, MT-ND4, MT-ND5, MT-ND6, MT-TF, MT-TH,
MT-TK, MT-TL1, MT-TP, MT-TQ, MT-TS1, MT-TS2, MT-TW, MTFMT, MTHFR, MTM1, MTO1, MTR, MTRFR, MTRR, MTTP, MYH14, MYH7, MYO5A, MYOT, NAGA, NAGLU, NBN, NDE1, NDN, NDP,
NDRG1, NDUFA10, NDUFA12, NDUFA2, NDUFA9, NDUFAF2, NDUFAF6, NDUFS3, NDUFS4, NDUFS7, NDUFS8, NEB, NEFL, NELFA, NEU1, NEXMIF, NF2, NGLY1, NHLRC1, NIPA1, NIPBL, NKX2-1, NME1, NOD2, NOG,
NOL3, NOP56, NOTCH3, NPC1, NPC2, NPHP1, NR4A2, NRXN1, NSD2, NSDHL, NSMF, NSUN2, NTNG1, NTRK1, NUP62, OCLN, OCRL, OFD1, OGDH, OPA3, OPHN1, OPTN, PABPN1, PAH, PAK3,
PANK2, PARK7, PAX6, PC, PCBD1, PCCA, PCCB, PCNA, PCNT, PDE4D, PDE6D, PDE8B, PDGFB, PDHA1, PDHX, PDK3, PDP1, PDYN, PEX1, PEX10, PEX11B, PEX12, PEX13, PEX14, PEX16,
PEX19, PEX2, PEX26, PEX3, PEX5, PEX6, PFN1, PGAP3, PIEZO2, PIGL, PIGN, PINK1, PLA2G6, PLEKHG5, PLOD1, PLP1, PMP22, PMS2, PNKD, PNKP, PNP, PNPLA2, PNPLA6, PNPO, PNPT1,
POC1A, POLG, POLR3A, POLR3B, POMGNT1, POMT1, POMT2, PPP2R2B, PPT1, PRDM16, PRDM5, PRICKLE1, PRICKLE2, PRKCG, PRKN, PRKRA, PRNP, PRODH, PROK2, PROKR2, PRPS1, PRRT2, PRX, PSAP, PSEN1,
PTCH1, PTEN, PTH1R, PTS, QDPR, RAB18, RAB39B, RAB7A, RAD21, RAI1, RAPSN, REEP1, RFC2, RMND1, RNASEH2A, RNASEH2C, RNASET2, RNF170, RPGRIP1L, RPS6KA3, RRM2B, RTN2, RUBCN, SACS, SATB2,
SBDS, SBF1, SBF2, SC5D, SCARB2, SCN1A, SCN2A, SCN4A, SCP2, SDHA, SDHAF1, SEMA3A, SEMA3E, SEPSECS, SERAC1, SERPINI1, SETX, SFXN4, SGCA, SGCD, SGCE, SGSH, SH2B1, SH3TC2, SHANK3,
SHOC2, SIGMAR1, SIL1, SIM1, SKI, SLC12A6, SLC16A2, SLC17A5, SLC19A3, SLC20A2, SLC25A15, SLC25A19, SLC2A1, SLC2A3, SLC30A10, SLC34A3, SLC39A13, SLC39A4, SLC46A1, SLC52A2, SLC52A3, SLC5A7, SLC6A3, SLC6A5, SLC6A8,
SLC9A6, SLCO2A1, SLITRK1, SMARCAL1, SMARCB1, SMC1A, SMC3, SMN1, SMPD1, SMS, SNRPN, SNX10, SOD1, SOX10, SPART, SPG11, SPG21, SPG7, SPR, SPRED1, SPRY4, SPTBN2, SRCAP, ST3GAL3, ST3GAL5,
STAMBP, STAT4, STS, STUB1, STXBP1, SUCLA2, SUCLG1, SUOX, SURF1, SYNGAP1, SYNJ1, TACR3, TAF1, TAFAZZIN, TAT, TBC1D24, TBL2, TBP, TBX1, TCAP, TCF4, TCIRG1, TCTN1, TCTN2, TCTN3,
TDP1, TECPR2, TFG, TGFB1, TGM6, TH, THAP1, THRB, TIA1, TIMM8A, TK2, TLR4, TMCO1, TMEM216, TMEM237, TMEM67, TMEM70, TNFSF11, TNNT1, TOR1A, TPI1, TPK1, TPM2, TPP1, TRAPPC11,
TRAPPC9, TREM2, TREX1, TRIM2, TRIM32, TRPV4, TSC1, TSC2, TSEN2, TSEN34, TSEN54, TSFM, TSHR, TSPYL1, TTC19, TTC8, TTI2, TTN, TTPA, TTR, TUBB4A, TWNK, TYROBP, UBA1, UBE3A,
UCHL1, UFD1, UGT1A1, UPB1, UPF3B, UQCC2, UQCRQ, UROC1, UROD, VAMP1, VAPB, VCP, VDR, VHL, VLDLR, VPS13A, VPS35, VPS37A, VRK1, WDPCP, WDR11, WDR45, WDR62, WDR81, WFS1,
WNT1, WNT3A, WWOX, XPA, ZBTB20, ZC4H2, ZDHHC9, ZFP90, ZFYVE26, ZFYVE27, ZMPSTE24, ZNF469, ZNF592

Set: abnormality of movement
An abnormality of movement with a neurological basis characterized by changes in coordination and speed of voluntary movements. (Human Phenotype Ontology, HP_0100022)
Link: http://compbio.charite.de/hpoweb/showterm?id=HP:0100022
